Organism: Homo sapiens
Source: miEAA, GO Annotations indirect mature

microRNAs (37):
hsa-miR-4799-5p hsa-miR-106b-5p hsa-miR-3924 hsa-miR-576-5p hsa-miR-4463 hsa-miR-20a-5p hsa-miR-3153 hsa-miR-6756-5p hsa-miR-93-5p hsa-miR-20b-5p hsa-miR-106b-3p hsa-miR-190a-3p hsa-miR-335-5p hsa-miR-6747-5p hsa-miR-4651 hsa-miR-505-3p hsa-miR-26b-5p hsa-miR-7155-5p hsa-miR-17-5p hsa-miR-342-5p hsa-miR-3609 hsa-miR-6766-5p hsa-miR-519d-3p hsa-miR-4664-5p hsa-miR-608
hsa-miR-6819-5p hsa-miR-1277-5p hsa-miR-5011-5p hsa-miR-6812-5p hsa-miR-6737-5p hsa-miR-450a-1-3p hsa-miR-548ah-5p hsa-miR-6733-5p hsa-miR-6739-5p hsa-miR-526b-3p hsa-miR-106a-5p hsa-miR-4263

microRNA set: cardiac atrium formation (GO:0003210)
